# chromosome/plasmid maintenance: decreased (benomyl)

Organism: Saccharomyces cerevisiae S288C
Source: Saccharomyces Genome Database phenotype annotations

Genes whose perturbation gives this phenotype (3):
- MAD1 (coiled-coil domain-containing protein MAD1): unspecified, classical genetics PMID:1651172
- MAD2 (spindle checkpoint protein MAD2): null, classical genetics PMID:1651172
- MAD3 (Mad3p): unspecified, classical genetics PMID:1651172

Parent terms: is a chromosome/plasmid maintenance: decreased
